Organism: Candida dubliniensis CD36
Source: Gene Ontology annotations
Aspect: molecular function
Evidence codes: ISM sequence model

Genes annotated directly (5):
- tP(UGG)1: enables, ISM PMID:9023104
- tP(UGG)2: enables, ISM PMID:9023104
- tP(UGG)3: enables, ISM PMID:9023104
- tP(UGG)4: enables, ISM PMID:9023104
- tP(UGG)5: enables, ISM PMID:9023104

GO term: CCA codon-amino acid adaptor activity
A triplet codon-amino acid adaptor activity that recognizes a CCA codon.
Identifier: GO:0033423
Parent terms: is a triplet codon-amino acid adaptor activity
